Organism: Xenopus laevis
Source: Gene Ontology annotations
Aspect: biological process
Evidence codes: ISS sequence or structural similarity

Genes annotated directly (1):
- pip4k2c.S (phosphatidylinositol-5-phosphate 4-kinase, type II, gamma S homeolog): acts upstream of or within, ISS

GO term: 1-phosphatidyl-1D-myo-inositol 4,5-bisphosphate biosynthetic process
The chemical reactions and pathways resulting in the formation of 1-phosphatidyl-1D-myo-inositol 4,5-bisphosphate.
Identifier: GO:1902635
Synonyms: 1-phosphatidyl-1D-myo-inositol 4,5-bisphosphate anabolism; 1-phosphatidyl-1D-myo-inositol 4,5-bisphosphate biosynthesis; 1-phosphatidyl-1D-myo-inositol 4,5-bisphosphate formation; 1-phosphatidyl-1D-myo-inositol 4,5-bisphosphate synthesis; phosphatidylinositol-4,5-bisphosphate biosynthesis; PtdIns(4,5)P(2) biosynthesis
Parent terms: is a phosphatidylinositol phosphate biosynthetic process; is a 1-phosphatidyl-1D-myo-inositol 4,5-bisphosphate metabolic process
